Splenomegaly
Homo sapiens, DisGeNET, curated associations

UMLS: C0038002
Class: Finding

Associated genes (22):
- XIAP (X-linked inhibitor of apoptosis): score 0.40; GENOMICS_ENGLAND; 1 papers
- APOE (apolipoprotein E): score 0.40; CTD; 1 papers
- FAS (Fas cell surface death receptor): score 0.40; CTD; 1 papers
- HBB (hemoglobin subunit beta): score 0.40; CTD; 1 papers
- KRAS (KRas proto-oncogene, GTPase): score 0.40; CTD; 1 papers
- NRAS (NRAS proto-oncogene, GTPase): score 0.40; CTD; 1 papers
- PEPD (peptidase D): score 0.40; CTD; 1 papers
- OCLN (occludin): score 0.40; CTD; 1 papers
- AHR (aryl hydrocarbon receptor): score 0.30; CTD; 1 papers
- APC (APC regulator of Wnt signaling pathway): score 0.30; CTD; 1 papers
- APP (amyloid beta precursor protein): score 0.30; CTD; 1 papers
- BDKRB1 (bradykinin receptor B1): score 0.30; CTD; 1 papers
- CYP1A2 (cytochrome P450 family 1 subfamily A member 2): score 0.30; CTD; 1 papers
- MECOM (MDS1 and EVI1 complex locus): score 0.30; CTD; 1 papers
- FLT3 (fms related receptor tyrosine kinase 3): score 0.30; CTD; 1 papers
- KCNN3 (potassium calcium-activated channel subfamily N member 3): score 0.30; GENOMICS_ENGLAND; 1 papers
- MAPT (microtubule associated protein tau): score 0.30; CTD; 1 papers
- NFE2L2 (NFE2 like bZIP transcription factor 2): score 0.30; CTD; 1 papers
- NOTCH1 (notch receptor 1): score 0.30; CTD; 1 papers
- PSEN1 (presenilin 1): score 0.30; CTD; 1 papers
- STAT5B (signal transducer and activator of transcription 5B): score 0.30; CTD; 1 papers
- EIF2AK1 (eukaryotic translation initiation factor 2 alpha kinase 1): score 0.30; CTD; 1 papers
